MCTP1-AS1
Homo sapiens, Enrichr library lncHUB lncRNA Co-Expression

Set type: genes whose expression correlates most with the named gene across public RNA-seq samples
Resource: https://amp.pharm.mssm.edu/lnchub/

Genes (100):
ADGRE1, ADGRE3, AGO4, ANKRD44, AOAH, APAF1, ARRDC5, ATAD2B, ATG16L2, ATP8B4, BAZ2B, BIN2, BTBD18, C11orf65, C9orf72, CCDC200, CD300E, CD300LB, CD33, CFP, CLEC12A, CLEC12B, CX3CR1, CYBB, DMXL2,
DOCK2, DOCK8, EBLN2, EVI2B, FCAR, FCN1, FGR, FYB1, GAPT, GCNT7, GPR141, GPR52, HACD4, HELZ, IL17RA, IRAK3, JMJD1C, KMT2C, LILRA1, LILRA6, LILRB2, LILRB3, LYST, MCTP1, MEFV,
MNDA, MPEG1, MS4A4E, MYO1F, NAIP, NBPF19, NCKAP1L, NLRC4, NLRP12, NLRP3, OCLM, OR52K1, OR52K2, PEAK3, PIK3CG, POU2F2, POU5F2, PTPRC, RASGRP4, RC3H1, RGS18, RIPOR2, RPA4, SIRPB1, SIRPB2,
SIRPD, SPDYE1, SPDYE16, SPDYE2, SPDYE21, SPDYE2B, SPDYE5, SPDYE6, SSH2, SUMO4, TAS2R19, TAS2R20, TAS2R30, TAS2R41, TAS2R43, TAS2R46, TAS2R50, TAS2R60, TET2, TLR8, TMEM71, TNRC6B, USP15, WDFY2, ZEB2
